# mixed acid fermentation

Organism: Escherichia coli K-12
Source: Gene Ontology annotations
Aspect: biological process
Evidence codes: IDA direct assay; IEP expression pattern; IMP mutant phenotype

The anaerobic chemical reactions and pathways resulting in the breakdown of phosphoenolpyruvate into ethanol, lactate, formate, succinate, and acetate.

Genes annotated directly (5):
- focA (formate channel FocA): involved in, IMP PMID:8022272
- dcuC (anaerobic C4-dicarboxylate transporter DcuC): acts upstream of or within, IEP PMID:10368146
- adhE (fused acetaldehyde-CoA dehydrogenase and Fe-dependent alcohol dehydrogenasealdehyde/alcohol dehydrogenase AdhE): acts upstream of or within, IMP PMID:7033467
- focB (formate channel FocB): acts upstream of or within, IMP PMID:30247527
- ldhA (D-lactate dehydrogenase): acts upstream of or within, IDA PMID:2644194; IMP PMID:2681156

Identifier: GO:0019664
Parent terms: is a ethanol metabolic process; is a acetate metabolic process; is a lactate metabolic process; is a 2-oxoglutarate metabolic process; is a succinate metabolic process; is a formate metabolic process; is a organophosphate catabolic process; is a monocarboxylic acid catabolic process; part of fermentation
